Organism: Homo sapiens
Source: GenCC gene-disease validity submissions

Genes (1):
- PITX2 (paired like homeodomain 2): strong (autosomal dominant, Labcorp Genetics (formerly Invitae)) PMID:8942889 PMID:9437321; definitive (autosomal dominant, G2P); definitive (autosomal dominant, ClinGen) PMID:8944018 PMID:9437321

Disease: anterior segment dysgenesis 4
Identifier: MONDO:0007662
